GO term: phosphoglycerate mutase activity
Species: Aspergillus nidulans FGSC A4
Database: Gene Ontology annotations
Description: Catalysis of the reaction: (2R)-2-phosphoglycerate = (2R)-3-phosphoglycerate.
Identifier: GO:0004619
Synonyms: PGM
Parent terms: is a intramolecular phosphotransferase activity
Aspect: molecular function
Evidence codes: IBA biological aspect of ancestor; IEA electronic annotation

Genes annotated directly (1):
- ANIA_03059 (protein pgmA): enables, IBA; IEA
